# response to host iron concentration

Organism: Candida tropicalis MYA-3404
Source: Gene Ontology annotations
Aspect: biological process
Evidence codes: IEA electronic annotation

Any process that results in a change in state or activity of the symbiont or its cell (in terms of movement, secretion, enzyme production, gene expression, etc.) as a result of detecting iron concentration in its host organism. The host is defined as the larger of the organisms involved in a symbiotic interaction.

Genes annotated directly (2):
- HAP43 (Hap43p): acts upstream of or within, IEA
- SSN3 (cyclin-dependent serine/threonine protein kinase): acts upstream of or within, IEA

Identifier: GO:0075139
Synonyms: response of symbiont to host iron concentration
Parent terms: is a response to host
